# regulation of triglyceride metabolic process (GO:0090207)

Organism: Mus musculus
Source: miEAA, GO Annotations indirect mature

microRNAs (39):
mmu-miR-10a-5p, mmu-miR-10b-5p, mmu-miR-1195, mmu-miR-1199-5p, mmu-miR-145a-5p, mmu-miR-151-5p, mmu-miR-15a-5p, mmu-miR-181a-5p, mmu-miR-186-5p, mmu-miR-1896, mmu-miR-190a-5p, mmu-miR-290a-5p, mmu-miR-292a-5p, mmu-miR-298-5p, mmu-miR-3080-3p, mmu-miR-3082-5p, mmu-miR-3089-5p, mmu-miR-329-3p, mmu-miR-339-5p, mmu-miR-340-5p, mmu-miR-344b-3p, mmu-miR-3473c, mmu-miR-362-3p, mmu-miR-377-3p, mmu-miR-465a-5p,
mmu-miR-465b-5p, mmu-miR-465c-5p, mmu-miR-466f-3p, mmu-miR-466i-3p, mmu-miR-5135, mmu-miR-541-5p, mmu-miR-546, mmu-miR-695, mmu-miR-706, mmu-miR-709, mmu-miR-712-5p, mmu-miR-876-5p, mmu-miR-883a-3p, mmu-miR-883b-3p
